# Follicle-stimulating hormone deficiency isolated

Organism: Homo sapiens
Source: Enrichr library Rare Diseases GeneRIF ARCHS4 Predictions
Set type: genes associated with a disease
Resource: https://www.ncbi.nlm.nih.gov/gene/about-generif

Genes (200):
ABC7-42418200C9.1, AC002429.5, AC004386.4, AC006509.7, AC008914.1, AC011753.6, AC016712.2, AC017078.1, AC067940.1, AC073055.2, AC091493.1, AC111200.2, AF277315.13, ALG14, AMD1P4, ARID3A, ATPSCKMT, BPNT1, BTBD7P1, BTN3A2, CCBE1, CDKL1, CHST5, CNNM2, CPEB1,
CTC-550B14.1, CTD-2062F14.2, CTD-2299E8.1, CTD-2503O16.1, CTD-2542C24.3, DAW1, DCUN1D3, DHH, DNAJB5P1, DNASE1, DPP6, EEF1A1P31, EMX2, EYA1, FADS3, FGF18, FGF19, FOXL2, GATA4, GBP1P1, GCM1, GDPGP1, GJD2, GMFB, GPLD1,
GPR35, GPR85, HCRT, HMGN1P14, HNRNPA1P40, HNRNPA1P54, HS3ST1, HTATSF1P1, IBA57, IHH, INHA, INHBB, KCNJ3, KLLN, LIPH, LPIN3, LRRC37A, LRTM1, LYPD4, MAGED4, MARCKSL1P2, MARVELD2, ME2, MEMO1, MINAR2,
MIX23, MIXL1, MLLT3, MPND, MTCO2P2, MTHFD2P1, MTND4LP1, MYO10, MYO3B, NABP1, NDUFS7, NEGR1, NEUROD2, NOG, NTNG1, OSBPL6, PAOX, PCDHB1, PCNX2, PDGFA, PDZD7, PGBD4, PITX1, PLAG1, PLD5,
PLEKHA3, PPARA, PPIL6, PPM1AP1, PPM1N, PRDM12, PTK6, RAB12, RGS12, RHD, RHOXF2B, RNASEH2B, RNF122, RNF150, RNF24, RP1-15D7.1, RP11-113I24.1, RP11-147K6.1, RP11-154D6.2, RP11-179A10.2, RP11-20O24.4, RP11-24B13.2, RP11-252I14.1, RP11-255I10.1, RP11-290O12.1,
RP11-302F12.1, RP11-307I14.2, RP11-324H7.1, RP11-350G24.2, RP11-354K4.1, RP11-358L22.2, RP11-38O23.4, RP11-43P5.1, RP11-466H18.1, RP11-478C6.4, RP11-484L7.1, RP11-628J14.1, RP11-63P12.2, RP11-672L10.5, RP11-67P15.1, RP11-715I4.1, RP11-730A19.7, RP11-93O17.2, RP13-93L13.2, RP4-569D19.5, RP4-740C4.5, RP5-928E24.4, RP5-972B16.2, RP5-994D16.11, RPGRIP1,
RPL23A, RPL31P63, RPL36AP26, RPL7P7, RPS15AP18, RPS2P45, RPS3AP46, RPS6KA6, RPSAP48, RSKR, SAG, SCUBE1, SDC3, SENP2, SETP5, SFI1, SHOX, SIX3, SLC25A48, SLC60A2P1, SLITRK5, SNHG32, SOX12, SPATA17, SPATA4,
SPG7, SRGAP1, SSXP10, SULT1A1, TBCAP1, TFAP4, TIMM50, TLL2, TTC28, TTC39C, TTLL5, UBTFL11, UBTFL9, USP27X, VDAC1P8, VN1R1, WHR1, WNT3, ZNF26, ZNF333, ZNF414, ZNF578, ZNF66, ZNF688, ZSCAN4
